Organism: Mus musculus
Source: Alliance of Genome Resources curated wild-type expression (part 2 of 3)
Aspect: anatomical structure
Further genes annotated only to more specific terms: 926

Genes expressed here, continued:
- Foxe3: (TS22, RNA in situ) PMID:14681479
- Foxi1: (TS22, RNA in situ) PMID:14681479
- Foxj1: (TS28, RT-PCR) PMID:32376681
- Foxj2: (TS22, RNA in situ) PMID:14681479
- Foxm1: (TS22, RNA in situ) PMID:14681479; (TS23, immunohistochemistry) PMID:21270518
- Foxo3 (forkhead box O3): (TS22, RNA in situ) PMID:14681479
- Fpgs: (TS22, RNA in situ) PMID:14681479; (TS28, RT-PCR)
- Fras1: (TS28, RT-PCR) PMID:17462874; (TS28, immunohistochemistry) PMID:17462874
- Frem1: (TS28, immunohistochemistry) PMID:17462874; (TS28, RT-PCR) PMID:17462874
- Frem2: (TS28, immunohistochemistry) PMID:17462874; (TS28, RT-PCR) PMID:17462874
- Frem3: (TS28, RT-PCR) PMID:17462874
- Frk: (TS28, RT-PCR)
- Fryl: (TS23, RNA in situ) PMID:21267068
- Frzb: (TS28, RT-PCR)
- Fst: (TS23, northern) PMID:7619733; (TS24, northern) PMID:7619733; 3 more
- Ftcd: (TS22, RNA in situ) PMID:14681479
- Fth1: (TS22, RNA in situ) PMID:14681479
- Fto: (TS28, RT-PCR) PMID:10501967
- Fubp3: (TS22, RNA in situ) PMID:14681479
- Fuca1: (TS22, RNA in situ) PMID:14681479
- Fyn: (TS22, RNA in situ) PMID:14681479
- Fzd1: (TS28, RT-PCR)
- Fzd10: (TS28, RT-PCR)
- Fzd2 (frizzled class receptor 2): (TS22, RNA in situ) PMID:17953485; (TS22, RNA in situ) PMID:14681479
- Fzd3: (TS22, RNA in situ) PMID:14681479
- Fzd6: (TS25, RT-PCR) PMID:12421715; (TS22, RNA in situ) PMID:14681479; 4 more
- Fzd7: (TS22, RNA in situ) PMID:14681479
- Fzd8: (TS28, RT-PCR); (TS22, RNA in situ) PMID:14681479; 1 more
- G3bp1: (TS22, RNA in situ) PMID:14681479
- G6pc3: (TS22, RNA in situ) PMID:14681479
- Gabbr1: (TS28, RT-PCR); (TS28, knock-in reporter)
- Gabpa (GA repeat binding protein, alpha): (TS22, RNA in situ) PMID:12466854; (TS22, RNA in situ) PMID:14681479
- Gabra3: (TS28, RT-PCR)
- Gabra4: (TS28, RT-PCR)
- Gabrb1: (TS22, RNA in situ) PMID:14681479; (TS22, RNA in situ) PMID:17953485
- Gabrb2: (TS22, RNA in situ) PMID:17953485; (TS22, RNA in situ) PMID:14681479
- Gabrp: (TS28, RT-PCR)
- Gad1: (TS28, RT-PCR)
- Gadd45g (growth arrest and DNA-damage-inducible 45 gamma): (TS22, RNA in situ) PMID:14681479
- Gal: (TS28, RT-PCR)
- Gale: (TS22, RNA in situ) PMID:14681479
- Galk1: (TS22, RNA in situ) PMID:14681479
- Galnt1: (TS22, RNA in situ) PMID:14681479
- Galnt18 (polypeptide N-acetylgalactosaminyltransferase 18): (TS22, RNA in situ) PMID:14681479
- Galnt3: (TS22, RNA in situ) PMID:14681479
- Galnt7: (TS22, RNA in situ) PMID:14681479
- Galr1: (TS28, RT-PCR)
- Ganab: (TS22, RNA in situ) PMID:14681479
- Gapdh: (TS22, RNA in situ) PMID:14681479; (TS22, RNA in situ) PMID:17626619
- Gars1: (TS22, RNA in situ) PMID:14681479
- Gart: (TS22, RNA in situ) PMID:12466854; (TS22, RNA in situ) PMID:14681479
- Gas1: (TS28, RT-PCR)
- Gas5: (TS22, RNA in situ) PMID:14681479
- Gata3un (Gata3 upstream neighbor): (TS28, RT-PCR) PMID:28819115
- Gba1: (TS24, RNA in situ) PMID:11749048; (TS22, RNA in situ) PMID:11749048
- Gcat: (TS22, RNA in situ) PMID:14681479
- Gcdh: (TS28, RT-PCR)
- Gch1: (TS22, RNA in situ) PMID:14681479
- Gck (glucokinase): (TS22, RNA in situ) PMID:17626619
- Gclc: (TS24, RNA in situ) PMID:11933164; (TS22, RNA in situ) PMID:14681479
- Gclm: (TS24, RNA in situ) PMID:11933164
- Gcnt1: (TS22, RNA in situ) PMID:14681479
- Gcsam: (TS28, RT-PCR)
- Gcsh: (TS22, RNA in situ) PMID:14681479
- Gdap2: (TS28, northern) PMID:10217254
- Gdi2: (TS22, RNA in situ) PMID:14681479
- Gfpt1: (TS22, RNA in situ) PMID:14681479
- Ghitm: (TS22, RNA in situ) PMID:14681479
- Ghr: (TS28, RT-PCR)
- Ghrh: (TS28, RT-PCR); (TS22, RNA in situ) PMID:14681479
- Ghrl: (TS22, RNA in situ) PMID:14681479
- Gins1 (GINS complex subunit 1): (TS22, RNA in situ) PMID:14681479
- Gja1: (TS22, RNA in situ) PMID:14681479
- Gjb2: (TS22, RNA in situ) PMID:14681479
- Gla: (TS28, RT-PCR)
- Glb1: (TS22, RNA in situ) PMID:14681479
- Glrb: (TS22, RNA in situ) PMID:14681479
- Glrx2: (TS22, RNA in situ) PMID:14681479
- Gls: (TS22, RNA in situ) PMID:14681479
- Gls2: (TS22, RNA in situ) PMID:14681479
- Glud1: (TS22, RNA in situ) PMID:14681479
- Glul: (TS22, RNA in situ) PMID:14681479
- Gm20186: (TS22, RNA in situ) PMID:14681479
- Gmds (GDP-mannose 4, 6-dehydratase): (TS22, RNA in situ) PMID:14681479
- Gmppb: (TS22, RNA in situ) PMID:14681479
- Gmpr2: (TS22, RNA in situ) PMID:14681479
- Gmps (guanine monophosphate synthetase): (TS22, RNA in situ) PMID:14681479
- Gnai2: (TS22, RNA in situ) PMID:14681479
- Gnao1: (TS22, RNA in situ) PMID:14681479
- Gnb1 (guanine nucleotide binding protein (G protein), beta 1): (TS28, RT-PCR)
- Gne: (TS22, RNA in situ) PMID:14681479
- Gnpat: (TS22, RNA in situ) PMID:14681479
- Gnpnat1: (TS22, RNA in situ) PMID:14681479
- Golga4 (golgin A4): (TS22, RNA in situ) PMID:14681479
- Got1: (TS22, RNA in situ) PMID:14681479
- Got2: (TS22, RNA in situ) PMID:14681479
- Gpam: (TS22, RNA in situ) PMID:14681479
- Gpd2 (glycerol phosphate dehydrogenase 2, mitochondrial): (TS22, RNA in situ) PMID:14681479
- Gpi1: (TS22, RNA in situ) PMID:14681479; (TS22, RNA in situ) PMID:17626619
- Gpld1: (TS22, RNA in situ) PMID:14681479
- Gpr101 (G protein-coupled receptor 101): (TS22, RNA in situ) PMID:14681479
- Gpr151: (TS28, RT-PCR)
- Gpr19 (G protein-coupled receptor 19): (TS28, RT-PCR)
- Gpr3: (TS28, RT-PCR)
- Gpr37: (TS28, RT-PCR)
- Gpr6: (TS28, RT-PCR)
- Gpr65: (TS28, RT-PCR)
- Gpr83: (TS28, RT-PCR)
- Gpr88 (G-protein coupled receptor 88): (TS22, RNA in situ) PMID:14681479
- Gpt: (TS22, RNA in situ) PMID:14681479
- Gpx1 (glutathione peroxidase 1): (TS22, RNA in situ) PMID:14681479
- Gpx2: (TS22, RNA in situ) PMID:14681479
- Gpx4: (TS22, RNA in situ) PMID:14681479
- Gpx6: (TS22, RNA in situ) PMID:14681479
- Gpx8: (TS22, RNA in situ) PMID:14681479
- Grb2: (TS28, RT-PCR)
- Grb7: (TS22, immunohistochemistry) PMID:39343875
- Grhl2: (TS22, RNA in situ) PMID:14681479
- Gria3: (TS28, RT-PCR)
- Gria4: (TS28, RT-PCR)
- Grik1: (TS22, RNA in situ) PMID:14681479
- Grik5: (TS28, RT-PCR); (TS28, knock-in reporter)
- Grk5: (TS28, RT-PCR)
- Grm7: (TS28, knock-in reporter)
- Gsdme (gasdermin E): (TS28, RT-PCR)
- Gsk3b: (TS28, RT-PCR)
- Gsta1: (TS22, RNA in situ) PMID:14681479
- Gsta13: (TS22, RNA in situ) PMID:14681479
- Gsta2: (TS22, RNA in situ) PMID:14681479
- Gsta4: (TS22, RNA in situ) PMID:14681479
- Gstm2: (TS22, RNA in situ) PMID:14681479
- Gstm5 (glutathione S-transferase, mu 5): (TS22, RNA in situ) PMID:14681479
- Gsto2: (TS22, RNA in situ) PMID:14681479
- Gstp1 (glutathione S-transferase, pi 1): (TS22, RNA in situ) PMID:14681479
- Gstt2: (TS28, RT-PCR)
- Gstz1: (TS22, RNA in situ) PMID:14681479
- Gsx1: (TS28, RT-PCR); (TS22, RNA in situ) PMID:14681479
- Gtf2e1 (general transcription factor II E, polypeptide 1 (alpha subunit)): (TS22, RNA in situ) PMID:14681479
- Gtf2h2: (TS22, RNA in situ) PMID:14681479
- Gtf3c2: (TS22, RNA in situ) PMID:14681479
- Gucy1a1: (TS22, RNA in situ) PMID:14681479
- Gucy1b1: (TS22, RNA in situ) PMID:14681479
- Guk1: (TS22, RNA in situ) PMID:14681479
- Gys1: (TS22, RNA in situ) PMID:14681479
- H13: (TS23, RNA in situ) PMID:24063864
- H2-D1: (TS28, RT-PCR)
- H2-DMa: (TS28, RT-PCR)
- H2-DMb1: (TS28, RT-PCR)
- H2bc4: (TS22, RNA in situ) PMID:14681479
- Hadh: (TS28, RT-PCR); (TS22, RNA in situ) PMID:14681479
- Hadha: (TS22, RNA in situ) PMID:14681479
- Hagh: (TS22, RNA in situ) PMID:14681479
- Hap1: (TS22, RNA in situ) PMID:14681479
- Hars1: (TS22, RNA in situ) PMID:14681479; (TS28, RT-PCR)
- Has2: (TS22, RNA in situ) PMID:14681479
- Haus6: (TS22, RNA in situ) PMID:14681479
- Hccs: (TS28, RT-PCR)
- Hecw1: (TS22, RNA in situ) PMID:14681479
- Hepacam: (TS22, RNA in situ) PMID:14681479; (TS22, RNA in situ) PMID:17953485
- Hes1: (TS24, RNA in situ) PMID:8892234
- Hes3 (hes family bHLH transcription factor 3): (TS22, RNA in situ) PMID:14681479; (TS22, RNA in situ) PMID:9152013
- Hes6: (TS22, RNA in situ) PMID:14681479
- Hgd: (TS22, RNA in situ) PMID:14681479
- Hgf: (TS22, immunohistochemistry) PMID:14517989; (TS21, immunohistochemistry) PMID:14517989; 1 more
- Hif1an: (TS28, western) PMID:20399150
- Hipk2: (TS22, RNA in situ) PMID:14681479
- Hk1: (TS22, RNA in situ) PMID:17626619; (TS22, RNA in situ) PMID:14681479
- Hk2: (TS22, RNA in situ) PMID:17626619; (TS22, RNA in situ) PMID:14681479
- Hk3 (hexokinase 3): (TS22, RNA in situ) PMID:17626619
- Hlf: (TS22, RNA in situ) PMID:14681479
- Hmbs: (TS22, RNA in situ) PMID:14681479
- Hmgcs1: (TS22, RNA in situ) PMID:14681479
- Hmgn1 (high mobility group nucleosomal binding domain 1): (TS22, RNA in situ) PMID:12466854; (TS22, RNA in situ) PMID:14681479
- Hmox2 (heme oxygenase 2): (TS22, RNA in situ) PMID:14681479
- Hnf4a: (TS22, RNA in situ) PMID:14681479
- Hnrnpab (heterogeneous nuclear ribonucleoprotein A/B): (TS27, RNA in situ) PMID:16033648
- Hnrnpdl: (TS22, RNA in situ) PMID:14681479
- Homer1: (TS22, RNA in situ) PMID:14681479
- Hoxa2: (TS22, RNA in situ) PMID:14681479
- Hoxc8: (TS28, RT-PCR)
- Hoxd11: (TS22, RNA in situ) PMID:14681479
- Hpgds: (TS22, RNA in situ) PMID:14681479
- Hprt1: (TS22, RNA in situ) PMID:14681479
- Hs3st1: (TS22, RNA in situ) PMID:14681479
- Hs3st2: (TS22, RNA in situ) PMID:14681479
- Hs3st3a1: (TS22, RNA in situ) PMID:14681479
- Hs3st3b1: (TS22, RNA in situ) PMID:14681479
- Hs3st6: (TS22, RNA in situ) PMID:14681479
- Hs6st1: (TS22, RNA in situ) PMID:14681479; (TS22, RNA in situ) PMID:15499561
- Hsd11b1: (TS22, RNA in situ) PMID:14681479
- Hsd17b10: (TS22, RNA in situ) PMID:14681479
- Hsd17b12: (TS22, RNA in situ) PMID:14681479
- Hsp90aa1: (TS22, immunohistochemistry) PMID:12136260; (TS24, immunohistochemistry) PMID:12136260; 2 more
- Hspa1l: (TS28, RT-PCR)
- Hspa4l (heat shock protein 4 like): (TS28, RT-PCR)
- Hspa5: (TS28, RT-PCR)
- Hspb1: (TS28, RT-PCR)
- Hspb7: (TS22, RNA in situ) PMID:14681479
- Hspb8: (TS22, RNA in situ) PMID:14681479
- Hspg2: (TS28, RT-PCR); (TS28, RT-PCR) PMID:9337134
- Htr1d: (TS28, RT-PCR)
- Htr1f: (TS28, RT-PCR)
- Htr2b: (TS28, RT-PCR)
- Htr2c: (TS28, RT-PCR)
- Htr5a: (TS28, RT-PCR)
- Htr7: (TS28, RT-PCR)
- Hunk: (TS22, RNA in situ) PMID:12466854
- Hyal2: (TS22, RNA in situ) PMID:14681479
- Iars1: (TS22, RNA in situ) PMID:14681479
- Iars2: (TS22, RNA in situ) PMID:14681479
- Icmt: (TS22, RNA in situ) PMID:14681479
- Id1: (TS28, RT-PCR)
- Ide: (TS22, RNA in situ) PMID:14681479
- Idh1: (TS22, RNA in situ) PMID:14681479
- Idh2: (TS22, RNA in situ) PMID:17626619; (TS22, RNA in situ) PMID:14681479; 1 more
- Idh3a: (TS22, RNA in situ) PMID:14681479; (TS22, RNA in situ) PMID:17626619
- Idh3b: (TS22, RNA in situ) PMID:17626619; (TS22, RNA in situ) PMID:14681479
- Idh3g: (TS22, RNA in situ) PMID:14681479; (TS22, RNA in situ) PMID:17626619
- Idi1: (TS22, RNA in situ) PMID:14681479
- Ifnar1: (TS28, northern) PMID:12584606; (TS22, RNA in situ) PMID:12466854
- Ifnar2: (TS28, northern) PMID:11154225; (TS22, RNA in situ) PMID:12466854
- Ifngr2: (TS22, RNA in situ) PMID:14681479; (TS22, RNA in situ) PMID:12466854
- Ifrd1: (TS25, RNA in situ) PMID:9722946
- Ifrd2: (TS25, RNA in situ) PMID:9722946
- Igf2: (TS28, RT-PCR) PMID:12421715; (TS22, RT-PCR) PMID:12421715; 2 more
- Igf2r: (TS22, RT-PCR) PMID:12421715; (TS25, RT-PCR) PMID:12421715; 3 more
- Igfbp7: (TS28, RT-PCR)
- Igh-8: (TS28, RT-PCR)
- Igh-V7183: (TS28, RT-PCR)
- Igkc: (TS28, RT-PCR)
- Il10: (TS25, RT-PCR) PMID:40651076
- Il10rb: (TS28, northern) PMID:12584606; (TS22, RNA in situ) PMID:12466854
- Il11ra1 (interleukin 11 receptor subunit alpha 1): (TS28, RT-PCR) PMID:8973540; (TS28, RT-PCR) PMID:9073505; 1 more
- Il11ra2: (TS28, northern) PMID:8662802; (TS28, RT-PCR) PMID:8973540
- Il17a: (TS25, RT-PCR) PMID:40651076
- Il1rl1: (TS28, RNase protection) PMID:8131748
- Il22: (TS25, RT-PCR) PMID:40651076
- Il2rg: (TS28, RT-PCR)
- Il34: (TS28, RT-PCR) PMID:20504948
- Il6: (TS25, immunohistochemistry) PMID:40651076
- Ilk: (TS28, RT-PCR)
- Impa1: (TS22, RNA in situ) PMID:14681479; (TS28, western) PMID:23205734
- Impa2: (TS28, western) PMID:23205734; (TS22, RNA in situ) PMID:14681479
- Impdh2: (TS22, RNA in situ) PMID:14681479
- Inhba: (TS25, RNA in situ) PMID:7619733
- Inhbb: (TS25, RNA in situ) PMID:7619733; (TS25, northern) PMID:7619733; 3 more
- Inmt: (TS22, RNA in situ) PMID:14681479
- Inppl1: (TS28, RT-PCR) PMID:10610720
- Ip6k1 (inositol hexaphosphate kinase 1): (TS22, RNA in situ) PMID:14681479
- Ip6k2 (inositol hexaphosphate kinase 2): (TS22, RNA in situ) PMID:14681479
- Ippk (inositol 1,3,4,5,6-pentakisphosphate 2-kinase): (TS22, RNA in situ) PMID:14681479
- Iqgap1: (TS28, northern) PMID:15457341
- Iqgap2: (TS28, northern) PMID:15457341
- Irf9: (TS28, RT-PCR)
- Irgm1: (TS28, RT-PCR)
- Irs1: (TS28, RT-PCR)
- Irs4: (TS22, RT-PCR) PMID:19164599
- Irx1: (TS22, RNA in situ) PMID:14681479
- Irx2: (TS22, RNA in situ) PMID:14681479
- Islr2: (TS22, RNA in situ) PMID:14681479
- Itga3: (TS22, RNA in situ) PMID:14681479; (TS28, RT-PCR)
- Itga4: (TS22, RNA in situ) PMID:14681479; (TS28, RT-PCR)
- Itga5: (TS28, RT-PCR)
- Itga6: (TS28, RT-PCR); (TS21, immunohistochemistry) PMID:34133940
- Itga7: (TS28, RT-PCR)
- Itga9: (TS21, immunohistochemistry) PMID:34133940
- Itgb1: (TS21, immunohistochemistry) PMID:34133940; (TS28, RT-PCR)
- Itgb2: (TS28, RT-PCR)
- Itgb4: (TS28, RT-PCR)
- Itgb5: (TS28, RT-PCR)
- Itpa: (TS22, RNA in situ) PMID:14681479
- Itpk1: (TS22, RNA in situ) PMID:14681479
- Itsn1: (TS22, RNA in situ) PMID:14681479
- Ivd: (TS22, RNA in situ) PMID:14681479
- Iws1: (TS28, immunohistochemistry) PMID:30208029
- Jade3: (TS22, RNA in situ) PMID:14681479
- Jak1: (TS28, RT-PCR)
- Jak2: (TS28, RT-PCR)
- Jak3 (Janus kinase 3): (TS28, RT-PCR)
- Jun: (TS28, RT-PCR)
- Jund: (TS28, RT-PCR)
- Jup: (TS28, immunohistochemistry) PMID:8821035; (TS28, RT-PCR)
- Kars1: (TS22, RNA in situ) PMID:14681479
- Kcnh1: (TS28, RT-PCR)
- Kcnj12 (potassium inwardly-rectifying channel, subfamily J, member 12): (TS28, RT-PCR)
- Kcnj15: (TS22, RNA in situ) PMID:14681479
- Kcnj2: (TS28, RT-PCR)
- Kcnj3: (TS28, RT-PCR)
- Kcnj4: (TS28, RT-PCR)
- Kcnk1: (TS28, RT-PCR) PMID:9559671
- Kcnk7: (TS28, RT-PCR) PMID:10206991
- Kcnma1: (TS28, RT-PCR)
- Kcnn4: (TS22, RNA in situ) PMID:14681479
- Kcnq1: (TS28, northern) PMID:9467008
- Kdm1b: (TS22, RNA in situ) PMID:14681479
- Kdr: (TS28, RT-PCR)
- Kif11: (TS22, RNA in situ) PMID:14681479
- Kif15: (TS22, RNA in situ) PMID:14681479
- Kif4: (TS22, RNA in situ) PMID:14681479
- Kif5a: (TS22, RNA in situ) PMID:14681479
- Kif5b: (TS22, RNA in situ) PMID:14681479
- Kifc1 (kinesin family member C1): (TS22, RNA in situ) PMID:14681479
- Kifc5b: (TS22, RNA in situ) PMID:14681479
- Kit (Kit proto-oncogene receptor tyrosine kinase): (TS22, RNA in situ) PMID:14681479
- Klf3: (TS28, RT-PCR)
- Klk1: (TS28, RT-PCR) PMID:10456837
- Klk1b21: (TS28, RT-PCR) PMID:10456837
- Klk1b27 (kallikrein 1-related peptidase b27): (TS28, RT-PCR) PMID:10456837
- Klk1b3: (TS28, RT-PCR) PMID:10456837
- Klk1b4: (TS25, RT-PCR) PMID:12421715; (TS22, RT-PCR) PMID:12421715; 3 more
- Klk1b5: (TS28, RT-PCR) PMID:10456837
- Klk1b9: (TS28, RT-PCR) PMID:10456837
- Kmt2b: (TS22, RNA in situ) PMID:14681479
- Kmt2d: (TS22, RNA in situ) PMID:14681479
- Kmt2e: (TS22, RNA in situ) PMID:14681479
- Kpna1: (TS28, RT-PCR)
- Kpna2: (TS28, RT-PCR); (TS22, RNA in situ) PMID:14681479
- Kpna4: (TS22, RNA in situ) PMID:14681479
- Kras: (TS28, RT-PCR)
- Kremen1: (TS22, RNA in situ) PMID:14681479
- Krt8: (TS27, RNA in situ) PMID:27287879; (TS28, immunohistochemistry) PMID:12541313
- Krtap11-1: (TS22, RNA in situ) PMID:12466854
- Kyat1: (TS22, RNA in situ) PMID:14681479
- L1cam: (TS22, RNA in situ) PMID:14681479
- L2hgdh: (TS22, RNA in situ) PMID:14681479
- Lalba: (TS22, RNA in situ) PMID:14681479
- Lamb3 (laminin, beta 3): (TS28, RT-PCR)
- Lamc1: (TS28, immunohistochemistry) PMID:17462874; (TS22, RNA in situ) PMID:14681479
- Lamtor1: (TS28, northern) PMID:19177150
- Lap3: (TS22, RNA in situ) PMID:14681479
- Laptm4a: (TS28, RT-PCR)
- Laptm5: (TS28, RT-PCR)
- Lars1: (TS22, RNA in situ) PMID:14681479
- Lasp1: (TS28, northern) PMID:9511759
- Lats2: (TS28, RT-PCR)
- Ldha: (TS22, RNA in situ) PMID:14681479
- Ldhb: (TS22, RNA in situ) PMID:14681479
- Ldhc: (TS22, RNA in situ) PMID:14681479
- Lep: (TS28, RT-PCR)
- Lepr: (TS28, RT-PCR)
- Lfng: (TS28, northern) PMID:10341080
- Lgals3bp: (TS28, RT-PCR)
- Lhb: (TS28, RT-PCR)
- Lhx4: (TS22, RNA in situ) PMID:14681479
- Lias: (TS22, RNA in situ) PMID:14681479
- Lifr: (TS28, northern) PMID:8621407
- Lig1: (TS22, RNA in situ) PMID:14681479
- Limk1: (TS28, RT-PCR)
- Lipg: (TS22, RNA in situ) PMID:14681479
- Llgl1: (TS22, RNA in situ) PMID:14681479
- Lmbr1: (TS28, RT-PCR)
- Lmbr1l: (TS28, RT-PCR)
- Lmnb1: (TS28, RT-PCR)
- Lmo2: (TS22, RNA in situ) PMID:14681479
- Lmo4: (TS28, immunohistochemistry) PMID:15805422; (TS28, western) PMID:15805422
- Lpar1: (TS28, RT-PCR)
- Lpcat4: (TS22, RNA in situ) PMID:14681479
- Lpgat1: (TS22, RNA in situ) PMID:14681479
- Lpl: (TS22, RNA in situ) PMID:14681479
- Lrig1: (TS22, RNA in situ) PMID:14681479
- Lrp1: (TS28, RT-PCR) PMID:15963947
- Lrp5: (TS22, RNA in situ) PMID:17953485; (TS22, RNA in situ) PMID:14681479; 1 more
- Lrp6: (TS22, RNA in situ) PMID:14681479
- Lrrc3: (TS22, RNA in situ) PMID:14681479
- Lsamp: (TS22, RNA in situ) PMID:14681479
- Lss: (TS22, RNA in situ) PMID:12466854; (TS22, RNA in situ) PMID:14681479
- Lta4h: (TS22, RNA in situ) PMID:14681479
- Ltbr: (TS28, RT-PCR)
- Ly6e: (TS28, RT-PCR) PMID:28679758
- Lyn: (TS28, RT-PCR)
- Lypla2: (TS22, RNA in situ) PMID:14681479
- Macroh2a1: (TS22, RNA in situ) PMID:14681479
- Mafb: (TS28, RT-PCR) PMID:19164599; (TS22, RT-PCR) PMID:19164599
- Mafg: (TS22, RNA in situ) PMID:14681479
- Mag: (TS28, RT-PCR)
- Mageh1: (TS22, RNA in situ) PMID:14681479
- Malat1: (TS28, RT-PCR) PMID:28819115
- Man1a2: (TS22, RNA in situ) PMID:14681479
- Man2b1: (TS22, RNA in situ) PMID:14681479
- Manf: (TS25, RNA in situ) PMID:18718866; (TS28, immunohistochemistry) PMID:18718866; 1 more
- Mansc1: (TS22, RNA in situ) PMID:14681479
- Maoa: (TS22, RNA in situ) PMID:14681479
- Map2k1: (TS22, RNA in situ) PMID:14681479
- Map2k2: (TS22, RNA in situ) PMID:14681479
- Map2k3: (TS22, RNA in situ) PMID:14681479
- Map2k4: (TS22, RNA in situ) PMID:14681479
- Map2k6: (TS28, RT-PCR)
- Map3k1: (TS28, RT-PCR)
- Map3k12: (TS22, RNA in situ) PMID:14681479
- Map3k14: (TS22, RNA in situ) PMID:14681479
- Map3k2: (TS22, RNA in situ) PMID:14681479
- Map3k5: (TS22, RNA in situ) PMID:14681479
- Map4k2 (mitogen-activated protein kinase kinase kinase kinase 2): (TS28, RT-PCR)
- Map4k3: (TS22, RNA in situ) PMID:14681479
- Map7: (TS26, RNA in situ) PMID:9745708
- Mapk1: (TS21, western) PMID:23078124; (TS22, RNA in situ) PMID:14681479; 3 more
- Mapk3: (TS22, western) PMID:23078124; (TS28, RT-PCR); 3 more
- Mapk6: (TS22, RNA in situ) PMID:14681479
- Mapk7: (TS22, western) PMID:23078124; (TS23, western) PMID:23078124; 1 more
- Mapk8ip2: (TS22, RNA in situ) PMID:14681479
- Mapkapk2: (TS28, RT-PCR)
- Mapre1: (TS28, RT-PCR)
- Marcks: (TS25, immunohistochemistry) PMID:12888215
- Marcksl1: (TS22, RNA in situ) PMID:14681479
- Mars1: (TS22, RNA in situ) PMID:14681479
- Mars2: (TS22, RNA in situ) PMID:14681479
- Mau2: (TS22, RNA in situ) PMID:14681479
- Maz: (TS22, RNA in situ) PMID:14681479
- Mboat2 (membrane bound O-acyltransferase domain containing 2): (TS22, RNA in situ) PMID:14681479
- Mboat7: (TS22, RNA in situ) PMID:14681479
- Mccc1: (TS22, RNA in situ) PMID:14681479
- Mcl1: (TS28, RT-PCR)
- Mcm3ap: (TS22, RNA in situ) PMID:12466854
- Mcm5: (TS22, RNA in situ) PMID:14681479
- Mcm7: (TS22, RNA in situ) PMID:14681479; (TS28, RT-PCR)
- Mcts2: (TS23, RNA in situ) PMID:24063864
- Mdh1: (TS22, RNA in situ) PMID:14681479
- Mdh2: (TS22, RNA in situ) PMID:14681479; (TS22, RNA in situ) PMID:17626619
- Mdk: (TS22, RNA in situ) PMID:14681479
- Mdm2: (TS28, RT-PCR)
- Me2: (TS22, RNA in situ) PMID:14681479
- Mea1: (TS28, RT-PCR)
- Mecp2 (methyl CpG binding protein 2): (TS22, RNA in situ) PMID:14681479
- Med14: (TS22, RNA in situ) PMID:14681479
- Meis2: (TS22, RNA in situ) PMID:14681479
- Melk (maternal embryonic leucine zipper kinase): (TS22, RNA in situ) PMID:14681479
- Memo1: (TS22, RNA in situ) PMID:14681479; (TS22, RNA in situ) PMID:12466854
- Meox2 (mesenchyme homeobox 2): (TS27, RNA in situ) PMID:15618518
- Met: (TS23, immunohistochemistry) PMID:14517989; (TS21, immunohistochemistry) PMID:14517989
- Mettl6: (TS22, RNA in situ) PMID:14681479
- Mfng: (TS28, northern) PMID:10341080
- Mgat2 (mannoside acetylglucosaminyltransferase 2): (TS22, RNA in situ) PMID:14681479
- Mgat4a: (TS22, RNA in situ) PMID:14681479
- Mgat5: (TS22, RNA in situ) PMID:14681479
- Mgp: (TS22, RNA in situ) PMID:14681479
- Mgst1: (TS22, RNA in situ) PMID:14681479
- Mif (macrophage migration inhibitory factor (glycosylation-inhibiting factor)): (TS22, RNA in situ) PMID:14681479
- Mirc35hg: (TS28, RT-PCR) PMID:28819115
- Mis18a: (TS22, RNA in situ) PMID:14681479
- Mitf (melanogenesis associated transcription factor): (TS28, RT-PCR)
- Mki67: (TS22, RNA in situ) PMID:14681479
- Mknk2: (TS24, RNA in situ) PMID:15226823
- Mlycd: (TS22, RNA in situ) PMID:14681479
- Mme: (TS28, RT-PCR)
- Mmp15: (TS22, RNA in situ) PMID:14681479
- Mmp17: (TS28, knock-in reporter); (TS28, RT-PCR)
- Mmp7: (TS28, RT-PCR)
- Mnat1: (TS28, RT-PCR)
- Mogs: (TS22, RNA in situ) PMID:14681479
- Morc3: (TS22, RNA in situ) PMID:12466854
- Mrps33 (mitochondrial ribosomal protein S33): (TS28, northern) PMID:10217254
- Ms4a1: (TS28, RT-PCR)
- Msc: (TS28, RNase protection) PMID:9767165
- Msmo1: (TS22, RNA in situ) PMID:14681479
- Msto1: (TS22, RNA in situ) PMID:14681479
- mt-Atp6: (TS22, RNA in situ) PMID:14681479
- mt-Co3: (TS22, RNA in situ) PMID:14681479
- mt-Nd3 (NADH dehydrogenase 3, mitochondrial): (TS28, RT-PCR)
- Mtap: (TS22, RNA in situ) PMID:14681479
- Mtcl3: (TS22, RNA in situ) PMID:14681479
- Mtcp1: (TS28, RT-PCR)
- Mthfd1: (TS22, RNA in situ) PMID:14681479
- Mthfd1l: (TS22, RNA in situ) PMID:14681479
- Mthfd2: (TS22, RNA in situ) PMID:14681479
- Mthfs: (TS22, RNA in situ) PMID:14681479
- Mthfsl: (TS22, RNA in situ) PMID:14681479
- Mtmr1: (TS28, RT-PCR); (TS22, RNA in situ) PMID:14681479
- Mtmr2: (TS28, RT-PCR)
- Mtmr3 (myotubularin related protein 3): (TS22, RNA in situ) PMID:14681479
- Mtpn: (TS22, RNA in situ) PMID:14681479
- Muc1: (TS28, immunohistochemistry) PMID:1425334; (TS24, RT-PCR) PMID:1425334; 4 more
- Mvk: (TS22, RNA in situ) PMID:14681479
- Myb: (TS22, RNA in situ) PMID:14681479
- Mybbp1a: (TS22, RNA in situ) PMID:14681479
- Myg1: (TS28, RT-PCR) PMID:19014353
- Myh11: (TS28, RT-PCR)
- Myl4: (TS28, RT-PCR)
- Myl6: (TS28, RT-PCR)
- Myog: (TS23, RNA in situ) PMID:15520282
- Naa50: (TS22, RNA in situ) PMID:14681479
- Naip1: (TS28, RT-PCR)
- Nampt (nicotinamide phosphoribosyltransferase): (TS22, RNA in situ) PMID:14681479
- Nanp: (TS22, RNA in situ) PMID:14681479
- Nars1: (TS22, RNA in situ) PMID:14681479
- Nbl1 (NBL1, DAN family BMP antagonist): (TS28, RNase protection) PMID:9831647
- Ncapd2: (TS24, RNA in situ) PMID:15226823
- Nckap1: (TS28, RT-PCR) PMID:19015308
- Nckap1l: (TS28, RT-PCR) PMID:19015308
- Ncoa6: (TS27, RNA in situ) PMID:10681503; (TS22, RNA in situ) PMID:14681479
- Ncor1: (TS22, RNA in situ) PMID:14681479
- Ndn: (TS27, RT-PCR) PMID:12421715; (TS28, RT-PCR) PMID:12421715; 3 more
- Ndrg2: (TS22, RNA in situ) PMID:14681479
- Ndst1: (TS22, RNA in situ) PMID:14681479
- Ndufa1 (NADH:ubiquinone oxidoreductase subunit A1): (TS22, RNA in situ) PMID:14681479
- Ndufa10: (TS22, RNA in situ) PMID:14681479
- Ndufa12: (TS22, RNA in situ) PMID:14681479
- Ndufa13: (TS22, RNA in situ) PMID:14681479
- Ndufa2: (TS22, RNA in situ) PMID:14681479
- Ndufa5: (TS22, RNA in situ) PMID:14681479
- Ndufa8: (TS22, RNA in situ) PMID:14681479
- Ndufa9: (TS22, RNA in situ) PMID:14681479
- Ndufab1: (TS22, RNA in situ) PMID:14681479
- Ndufb10 (NADH:ubiquinone oxidoreductase subunit B10): (TS22, RNA in situ) PMID:14681479
- Ndufb3: (TS22, RNA in situ) PMID:14681479
- Ndufb6: (TS22, RNA in situ) PMID:14681479
- Ndufb7: (TS22, RNA in situ) PMID:14681479
- Ndufb8: (TS22, RNA in situ) PMID:14681479
- Ndufb9: (TS22, RNA in situ) PMID:14681479
- Ndufs1: (TS22, RNA in situ) PMID:14681479
- Ndufs2: (TS22, RNA in situ) PMID:14681479
- Ndufs3: (TS22, RNA in situ) PMID:14681479
- Ndufs4: (TS22, RNA in situ) PMID:14681479
- Ndufs5: (TS22, RNA in situ) PMID:14681479
- Ndufs7: (TS22, RNA in situ) PMID:14681479
- Ndufv1 (NADH:ubiquinone oxidoreductase core subunit V1): (TS22, RNA in situ) PMID:14681479
- Ndufv3: (TS22, RNA in situ) PMID:12466854
- Neat1: (TS28, RNA in situ) PMID:21444682
- Nedd4: (TS28, RT-PCR) PMID:19164599; (TS22, RT-PCR) PMID:19164599
- Nefh: (TS28, RT-PCR)
- Nefl: (TS28, RT-PCR)
- Negr1: (TS22, RNA in situ) PMID:14681479
- Nek6: (TS22, RNA in situ) PMID:14681479
- Nek7 (NIMA (never in mitosis gene a)-related expressed kinase 7): (TS22, RNA in situ) PMID:14681479
- Neo1: (TS22, RNA in situ) PMID:14681479
- Neurog1 (neurogenin 1): (TS22, RNA in situ) PMID:17953485
- Neurog2: (TS22, RNA in situ) PMID:17953485; (TS22, RNA in situ) PMID:14681479
- Nf2: (TS22, RNA in situ) PMID:14681479
- Nfat5: (TS25, immunohistochemistry) PMID:11934689
- Nfe2l2: (TS22, RNA in situ) PMID:14681479
- Nfia: (TS24, RNA in situ) PMID:9056636; (TS22, RNA in situ) PMID:14681479; 1 more
- Nfib: (TS22, RNA in situ) PMID:14681479
- Nfil3 (nuclear factor, interleukin 3, regulated): (TS28, knock-in reporter) PMID:19995955
- Nfix: (TS22, RNA in situ) PMID:14681479
- Nfkb1: (TS22, RNA in situ) PMID:14681479
- Nfrkb: (TS22, RNA in situ) PMID:14681479
- Nfs1: (TS22, RNA in situ) PMID:14681479
- Nfyb: (TS22, RNA in situ) PMID:14681479
- Ngf: (TS28, RT-PCR)
- Ngfr: (TS22, RNA in situ) PMID:14681479
- Nkx2-4: (TS22, RNA in situ) PMID:14681479
- Nkx3-2: (TS22, RNA in situ) PMID:14681479
- Nme1: (TS22, RNA in situ) PMID:14681479; (TS28, northern) PMID:10452942
- Nme2: (TS22, RNA in situ) PMID:14681479; (TS28, northern) PMID:10452942
- Nme6: (TS22, RNA in situ) PMID:14681479
- Nme7: (TS22, RNA in situ) PMID:14681479
- Nnat: (TS28, northern) PMID:7556909
- Nop56: (TS24, RNA in situ) PMID:15226823
- Nos1: (TS22, RNA in situ) PMID:14681479; (TS28, RT-PCR)
- Nos2: (TS28, RT-PCR)
- Nos3: (TS28, RT-PCR)
- Notch1: (TS24, RNA in situ) PMID:1764995; (TS28, RT-PCR)
- Notch2: (TS28, RT-PCR)
- Notch3: (TS28, RT-PCR); (TS22, RNA in situ) PMID:14681479
- Notch4: (TS28, RT-PCR)
- Npas3 (neuronal PAS domain protein 3): (TS24, RNA in situ) PMID:10534623
- Npepps: (TS22, RNA in situ) PMID:14681479
- Nr1d2: (TS22, RNA in situ) PMID:14681479
- Nr2c2: (TS28, RT-PCR)
- Nr2f2: (TS22, RNA in situ) PMID:14681479
- Nr2f6: (TS22, RNA in situ) PMID:14681479
- Nr3c1: (TS28, RT-PCR) PMID:30698747
- Nr4a1: (TS28, northern) PMID:1491694
- Nr4a2: (TS22, RNA in situ) PMID:14681479
- Nr5a2 (nuclear receptor subfamily 5, group A, member 2): (TS21, RNA in situ) PMID:12972592
- Nrcam: (TS22, RNA in situ) PMID:14681479
- Nrip1: (TS22, RNA in situ) PMID:14681479
- Nrtn: (TS22, RNA in situ) PMID:14681479
- Nsd2: (TS22, RNA in situ) PMID:14681479
- Nsdhl: (TS22, RNA in situ) PMID:14681479
- Nt5c2: (TS22, RNA in situ) PMID:14681479
- Nt5c3: (TS22, RNA in situ) PMID:14681479
- Nt5e: (TS28, RT-PCR)
- Ntan1: (TS28, RT-PCR); (TS22, RNA in situ) PMID:14681479
- Ntf3: (TS22, RNA in situ) PMID:14681479
- Ntrk3: (TS22, RNA in situ) PMID:14681479
- Nucleolin: (TS27, RNA in situ) PMID:16033648
- Nudc: (TS22, RNA in situ) PMID:14681479
- Nudt2: (TS22, RNA in situ) PMID:14681479
- Nudt21: (TS22, RNA in situ) PMID:14681479
- Nudt5: (TS22, RNA in situ) PMID:14681479
- Nuf2: (TS22, RNA in situ) PMID:14681479
- Oaz1: (TS28, RT-PCR)
- Ocln: (TS22, RNA in situ) PMID:14681479; (TS28, RT-PCR)
- Odc1 (ornithine decarboxylase, structural 1): (TS22, RNA in situ) PMID:14681479
- Ogdh: (TS22, RNA in situ) PMID:14681479; (TS22, RNA in situ) PMID:17626619
- Ogt: (TS22, RNA in situ) PMID:14681479
- Oip5os1: (TS28, RT-PCR) PMID:29887379
- Olr1: (TS28, RT-PCR) PMID:18474940
- Opa3: (TS22, RNA in situ) PMID:27106103
- Oprl1 (opioid receptor-like 1): (TS28, RT-PCR)
- Optn: (TS22, RNA in situ) PMID:14681479; (TS22, RNA in situ) PMID:17953485
- Orai1: (TS28, immunohistochemistry) PMID:26178077
- Otp: (TS22, RNA in situ) PMID:14681479
- Otx2: (TS22, RNA in situ) PMID:14681479
- P2ry1 (purinergic receptor P2Y, G-protein coupled 1): (TS28, RT-PCR)
- P3h4: (TS22, RNA in situ) PMID:14681479
- P4ha1: (TS22, RNA in situ) PMID:14681479
- Pafah1b1: (TS22, RNA in situ) PMID:14681479
- Pafah1b2: (TS22, RNA in situ) PMID:14681479; (TS28, RT-PCR)
- Pafah1b3 (platelet-activating factor acetylhydrolase, isoform 1b, subunit 3): (TS28, RT-PCR)
- Pafah2: (TS22, RNA in situ) PMID:14681479
- Paics: (TS22, RNA in situ) PMID:14681479
- Pak4: (TS22, RNA in situ) PMID:14681479
- Pam16: (TS26, immunohistochemistry) PMID:12704206
- Pank1: (TS22, RNA in situ) PMID:14681479
- Pank3: (TS22, RNA in situ) PMID:14681479
- Pank4: (TS22, RNA in situ) PMID:14681479
- Papola: (TS22, RNA in situ) PMID:14681479
- Papss1: (TS22, RNA in situ) PMID:14681479
- Parva: (TS22, RNA in situ) PMID:14681479
- Patz1: (TS25, RNA in situ) PMID:22886576; (TS22, RNA in situ) PMID:14681479
- Pax6: (TS22, RNA in situ) PMID:17953485
- Paxbp1: (TS22, RNA in situ) PMID:14681479; (TS22, RNA in situ) PMID:12466854
- Pbk: (TS22, RNA in situ) PMID:14681479
- Pcbp3: (TS22, RNA in situ) PMID:14681479
- Pcca: (TS22, RNA in situ) PMID:14681479
- Pcdh17: (TS22, RNA in situ) PMID:14681479

Structure: salivary gland
Identifier: EMAPA:17751
Parent terms: is a oral region gland; is a exocrine gland; part of oral region
Child terms with annotated genes: salivary gland epithelium (94); salivary gland mesenchyme (43); minor salivary gland (4); salivary duct (29); major salivary gland (1123)
